1-phosphatidyl-1D-myo-inositol 3,5-bisphosphate metabolic process
Sus scrofa, Gene Ontology annotations

The chemical reactions and pathways involving 1-phosphatidyl-1D-myo-inositol 3,5-bisphosphate.

Identifier: GO:1903100
Synonyms: 1-phosphatidyl-1D-myo-inositol 3,5-bisphosphate metabolism
Parent terms: is a glycerophospholipid metabolic process
Aspect: biological process
Evidence codes: IBA biological aspect of ancestor; IEA electronic annotation

Genes annotated directly (2):
- PIKFYVE (phosphoinositide kinase, FYVE-type zinc finger containing): involved in, IBA; IEA
- VAC14 (VAC14 component of PIKFYVE complex): involved in, IEA
